Organism: Rattus norvegicus
Source: Rat Genome Database disease ontology annotations
Evidence codes: ISO sequence orthology

Genes annotated directly (5):
- Pex6 (peroxisomal biogenesis factor 6): ISO from OMIM; ISO from ClinVar PMID:10408779
- Cfi (complement factor I): ISO from ClinVar PMID:19877009
- Pex14 (peroxisomal biogenesis factor 14): ISO from ClinVar PMID:25741868
- Pex13 (peroxisomal biogenesis factor 13): ISO from ClinVar
- Pex5 (peroxisomal biogenesis factor 5): ISO from ClinVar PMID:25741868

Disease: peroxisome biogenesis disorder 4A
A Zellweger syndrome that has material basis in homozygous or compound heterozygous mutation in the PEX6 gene on chromosome 6p21.1.
Identifier: DOID:0080479
Synonyms: PBD4A; PEROXISOME BIOGENESIS DISORDER 4A (ZELLWEGER); peroxisome biogenesis disorder, complementation group 4
Parent terms: is a peroxisomal biogenesis disorder; is a Zellweger syndrome
